Organism: Homo sapiens
Source: MSigDB 2026.2.Hs, Reactome pathways

Members (13):
ABCD3, AKR1C1, AKR1C2, AKR1C3, AKR1C4, AKR1D1, AMACR, CYP27A1, CYP39A1, CYP46A1, HSD3B7, SLC27A2, SLC27A5

Gene set: REACTOME_SYNTHESIS_OF_BILE_ACIDS_AND_BILE_SALTS_VIA_24_HYDROXYCHOLESTEROL
Synthesis of bile acids and bile salts via 24-hydroxycholesterol
Exact source: R-HSA-193775
